Organism: Homo sapiens
Source: Harmonizome dataset PFOCR Pathway Figure Associations 2024
Set type: pathway
Association: protein-pathway associations extracted from figures in published literature
Measurement: association by literature curation

Genes (9):
B2M, CALR, CANX, CD4, CTSB, CUTA, IFNG, TAPBP, TNF

Set: PMC10288531__F3A
Differential Pathway Expression of Antigen Processing and Presentation (Pathway Figure Optical Character Recognition, )
Study: PMC10288531
Link: https://pfocr.wikipathways.org/figures/PMC10288531__F3A.html
